Disease: Thymoma malignant invasive
Species: Homo sapiens
Database: DisGeNET, all sources
UMLS: C0278846
Class: Neoplastic Process

Score below 0.1, mostly text-mined (6):
EGFR, IL2RA, ISG20, PCNA, TP53, SMUG1
